# mitochondrial DNA depletion syndrome 14

Organism: Danio rerio
Source: Alliance of Genome Resources disease annotations
Evidence codes: IEA electronic annotation

A mitochondrial DNA depletion syndrome that is characterized by severe lethal infantile mitochondrial encephalomyopathy and hypertrophic cardiomyopathy, with hypotonia and peripheral hypertonia with opisthotonic posturing, as well as feeding difficulties and profound neurodevelopmental delay, and has material basis in homozygous mutation in the OPA1 mitochondrial dynamin like GTPase gene on chromosome 3q29.

Associated genes (1):
- opa1 (OPA1 mitochondrial dynamin like GTPase): implicated via orthology, IEA based on MGM1 (Sce); IEA based on OPA1 (Hsa)

Identifier: DOID:0080336
Synonyms: mitochondrial DNA depletion syndrome 14 (cardioencephalomyopathic type); mitochondrial DNA depletion syndrome 14 (encephalocardiomyopathic type); MTDPS14
Parent terms: is a mitochondrial DNA depletion syndrome; is a mitochondrial myopathy; is a mitochondrial encephalomyopathy
